regulation of centriole elongation
Homo sapiens, Harmonizome dataset GO Biological Process Annotations 2023

Any process that modulates the frequency, rate or extent of centriole elongation. (Gene Ontology, GO_1903722)

Link: http://amigo.geneontology.org/amigo/term/GO_1903722
Set type: biological process
Association: gene-biological process associations from curated gene annotations
Measurement: association by literature curation

Genes (7):
CCP110 CEP120 CEP295 CHMP2A CPAP PPP1R35 VPS4B
